Gene list: park7
Organism: Homo sapiens
Source: Harmonizome dataset GeneRIF Biological Term Annotations
Set type: biological term
Association: gene-biological term associations from literature-supported statements describing functions of genes
Measurement: association by literature curation
parkinson protein 7. The product of this gene belongs to the peptidase C56 family of proteins. It acts as a positive regulator of androgen receptor-dependent transcription. It may also function as a redox-sensitive chaperone, as a sensor for oxidative stress, and it apparently protects neurons against oxidative stress and cell death. Defects in this gene are the cause of autosomal recessive early-onset Parkinson disease 7. Two transcript variants encoding the same protein have been identified for this gene. [provided by RefSeq, Jul 2008] (NCBI Entrez Gene Database, 11315)

Genes (7):
- PINK1 (PTEN induced kinase 1)
- PARK7 (Parkinsonism associated deglycase)
- SNCA (synuclein alpha)
- PRKN (parkin RBR E3 ubiquitin protein ligase)
- ACTB (actin beta)
- ENO1 (enolase 1)
- LRRK2 (leucine rich repeat kinase 2)
